Organism: Mus musculus
Source: singleCellBase
Tissue: Kidney

Markers, PMID 30948627 (2):
- Cd79a (CD79A antigen (immunoglobulin-associated alpha))
- Ptprc (protein tyrosine phosphatase receptor type C)

Markers, PMID 31689386 (1):
Cd79a

Markers, PMID 31754020 (3):
Cd22, Cd79a, Cd19

Markers, PMID 32970632 (3):
- Cd79a (CD79A antigen (immunoglobulin-associated alpha))
- Ighm (immunoglobulin heavy constant mu)
- lgkc

Cell type: B cells, Kidney
Papers: Single-Cell RNA Sequencing Identifies Candidate Renal Resident Macrophage Gene Expression Signatures across Species | Single-Cell Profiling Reveals Sex, Lineage, and Regional Diversity in the Mouse Kidney | Murine single-cell RNA-seq reveals cell-identity- and tissue-specific trajectories of aging | Single cell transcriptomics of Mouse kidney transplants reveals a myeloid cell pathway for transplant rejection
